Organism: Xenopus tropicalis
Source: Gene Ontology annotations
Aspect: biological process
Evidence codes: IEA electronic annotation

Genes annotated directly (1):
- gars1: acts upstream of or within, IEA

GO term: glycyl-tRNA aminoacylation
The process of coupling glycine to glycyl-tRNA, catalyzed by glycyl-tRNA synthetase. The glycyll-tRNA synthetase is a class-II synthetase. The activated amino acid is transferred to the 3'-OH group of a glycine-accepting tRNA.
Identifier: GO:0006426
Parent terms: is a tRNA aminoacylation for protein translation
Child terms with annotated genes: mitochondrial glycyl-tRNA aminoacylation (1)
